Organism: Mus musculus
Source: Alliance of Genome Resources curated wild-type expression
Aspect: anatomical structure

Genes expressed here (26):
- Cd9 (CD9 antigen): (TS28, immunohistochemistry) PMID:8838570
- Dnajb5 (DnaJ heat shock protein family (Hsp40) member B5): (TS23, RNA in situ) PMID:21267068
- Ednrb (endothelin receptor type B): (TS20, RNA in situ) PMID:21156168
- Epha4 (Eph receptor A4): (TS19, immunohistochemistry) PMID:10887087; (TS20, immunohistochemistry) PMID:25710467
- Epha7 (Eph receptor A7): (TS20, immunohistochemistry) PMID:25710467
- Fam167a (family with sequence similarity 167, member A): (TS23, RNA in situ) PMID:21267068
- Hoxd8 (homeobox D8): (TS20, RNA in situ) PMID:1982431
- Itgb8 (integrin beta 8): (TS23, RNA in situ) PMID:21267068
- Mapt (microtubule-associated protein tau): (TS22, immunohistochemistry) PMID:31611772
- Mbp (myelin basic protein): (TS23, RNA in situ) PMID:21267068
- Mpz (myelin protein zero): (TS23, RNA in situ) PMID:21267068
- Nefh (neurofilament, heavy polypeptide): (TS20, immunohistochemistry) PMID:25710467; (TS19, immunohistochemistry) PMID:25710467
- Nefm (neurofilament, medium polypeptide): (TS19, immunohistochemistry) PMID:25710467; (TS19, immunohistochemistry) PMID:21156168; 2 more
- Negr1 (neuronal growth regulator 1): (TS20, RNA in situ) PMID:39349721; (TS21, RNA in situ) PMID:39349721
- Nell2 (NEL-like 2): (TS23, RNA in situ) PMID:21267068
- Ngfr (nerve growth factor receptor (TNFR superfamily, member 16)): (TS17, RNA in situ) PMID:30524266
- Nrip3 (nuclear receptor interacting protein 3): (TS23, RNA in situ) PMID:21267068
- Ntmt1 (N-terminal Xaa-Pro-Lys N-methyltransferase 1): (TS21, RNA in situ) PMID:39349721; (TS20, RNA in situ) PMID:39349721
- Ntmt2 (N-terminal Xaa-Pro-Lys N-methyltransferase 2): (TS20, RNA in situ) PMID:39349721; (TS21, RNA in situ) PMID:39349721
- Opcml (opioid binding protein/cell adhesion molecule-like): (TS21, RNA in situ) PMID:39349721; (TS20, RNA in situ) PMID:39349721
- Pdc (phosducin): (TS23, RNA in situ) PMID:21267068
- Plekha4 (pleckstrin homology domain containing A4): (TS23, RNA in situ) PMID:21267068
- Prkcq (protein kinase C, theta): (TS23, RNA in situ) PMID:21267068; (TS22, RNA in situ) PMID:11335134
- Ptprj (protein tyrosine phosphatase receptor type J): (TS19, RNA in situ) PMID:9823776
- Tgfbr3 (transforming growth factor, beta receptor III): (TS23, RNA in situ) PMID:21267068
- Tubb3 (tubulin, beta 3 class III): (TS20, immunohistochemistry) PMID:33369884

Further genes annotated to more specific terms (1):
- Prph (peripherin)

Structure: brachial plexus
Identifier: EMAPA:16988
Parent terms: is a spinal nerve plexus
Child terms with annotated genes: median nerve (1); radial nerve (2); ulnar nerve (2)
